Compound: methomyl
Species: Homo sapiens
Database: DSigDB
Evidence: text mining of abstracts

Genes named with it (5):
- AATF (apoptosis antagonizing transcription factor): PMID 20224101, 20653049, 21981724, 22649187, 24527206, 20390953
- ACHE (acetylcholinesterase (Yt blood group)): PMID 20390955, 22953799, 20103101, 19934164, 22365130, 20092900
- CROT (carnitine O-octanoyltransferase): PMID 24527206, 20672333, 23879406, 21237238, 23173470
- PALLD (palladin, cytoskeletal associated protein): PMID 22606817, 23697030, 22124951, 22221006, 24527206, 21061982
- SLC7A1 (solute carrier family 7 member 1): PMID 24531323, 23375192, 22755542, 24156696, 24875908
